GOMF_MONOATOMIC_ANION_CHANNEL_ACTIVITY
Homo sapiens, MSigDB 2026.2.Hs, GO molecular function

monoatomic anion channel activity

Exact source: GO:0005253

Members (94):
- GPHRA (golgi pH regulator A)
- VDAC1 (voltage dependent anion channel 1)
- LRRC8E (leucine rich repeat containing 8 VRAC subunit E)
- ANO4 (anoctamin 4)
- ANO2 (anoctamin 2)
- ANO1 (anoctamin 1)
- LRRC8B (leucine rich repeat containing 8 VRAC subunit B)
- SLC26A7 (solute carrier family 26 member 7)
- SLC1A1 (solute carrier family 1 member 1)
- GABRB3 (gamma-aminobutyric acid type A receptor subunit beta3)
- SLC1A7 (solute carrier family 1 member 7)
- BEST3 (bestrophin 3)
- GABRG3 (gamma-aminobutyric acid type A receptor subunit gamma3)
- CLCA2 (chloride channel accessory 2)
- ANO7 (anoctamin 7)
- ANO6 (anoctamin 6)
- GABRB1 (gamma-aminobutyric acid type A receptor subunit beta1)
- TMC4 (transmembrane channel like 4)
- CLIC6 (CLIC family member 6)
- ANO9 (anoctamin 9)
- CLCN6 (Cl-/H+ antiporter 6)
- ANO3 (anoctamin 3)
- GABRD (gamma-aminobutyric acid type A receptor subunit delta)
- ANO10 (anoctamin 10)
- CFTR (CF transmembrane conductance regulator)
- BEST2 (bestrophin 2)
- CLIC3 (CLIC family member 3)
- BEST4 (bestrophin 4)
- MCOLN3 (mucolipin TRP cation channel 3)
- PACC1 (proton activated chloride channel 1)
- DCD (dermcidin)
- MCOLN1 (mucolipin TRP cation channel 1)
- BSND (barttin CLCNK type accessory subunit beta)
- OCA2 (OCA2 melanosomal transmembrane protein)
- GABRA1 (gamma-aminobutyric acid type A receptor subunit alpha1)
- SLC17A8 (solute carrier family 17 member 8)
- GPHRB (golgi pH regulator B)
- PANX1 (pannexin 1)
- TTYH3 (tweety family member 3)
- GABRG2 (gamma-aminobutyric acid type A receptor subunit gamma2)
- SLC17A6 (solute carrier family 17 member 6)
- SLC26A9 (solute carrier family 26 member 9)
- GABRR1 (gamma-aminobutyric acid type A receptor subunit rho1)
- CLCA1 (chloride channel accessory 1)
- SLC5A8 (solute carrier family 5 member 8)
- ANO5 (anoctamin 5)
- SLC1A4 (solute carrier family 1 member 4)
- SLC26A8 (solute carrier family 26 member 8)
- GABRQ (gamma-aminobutyric acid type A receptor subunit theta)
- TMEM87A (transmembrane protein 87A)
- CLCN4 (Cl-/H+ antiporter 4)
- P2RX5 (purinergic receptor P2X 5)
- GABRA2 (gamma-aminobutyric acid type A receptor subunit alpha2)
- GLRB (glycine receptor beta)
- VDAC3 (voltage dependent anion channel 3)
- TTYH2 (tweety family member 2)
- ANO8 (anoctamin 8)
- SLC26A11 (solute carrier family 26 member 11)
- AQP6 (aquaporin 6)
- TTYH1 (tweety family member 1)
- APOL1 (apolipoprotein L1)
- CHGB (chromogranin B)
- GABRR3 (gamma-aminobutyric acid type A receptor subunit rho3)
- CLCNKB (chloride voltage-gated channel Kb)
- CLCN5 (Cl-/H+ antiporter 5)
- CLCN3 (Cl-/H+ antiporter 3)
- BEST1 (bestrophin 1)
- LRRC8A (leucine rich repeat containing 8 VRAC subunit A)
- CLCA4 (chloride channel accessory 4)
- SLC17A7 (solute carrier family 17 member 7)
- CLCNKA (chloride voltage-gated channel Ka)
- GABRP (gamma-aminobutyric acid type A receptor subunit pi)
- LRRC8C (leucine rich repeat containing 8 VRAC subunit C)
- GLRA2 (glycine receptor alpha 2)
- GLRA1 (glycine receptor alpha 1)
- VDAC2 (voltage dependent anion channel 2)
- FXYD3 (FXYD domain containing ion transport regulator 3)
- CLIC2 (CLIC family member 2)
- CLCN7 (Cl-/H+ antiporter 7)
- CCT8L2 (chaperonin containing TCP1 subunit 8 like 2)
- SLC17A3 (solute carrier family 17 member 3)
- GABRR2 (gamma-aminobutyric acid type A receptor subunit rho2)
- GLRA3 (glycine receptor alpha 3)
- GABRA3 (gamma-aminobutyric acid type A receptor subunit alpha3)
- LRRC8D (leucine rich repeat containing 8 VRAC subunit D)
- CLCN1 (chloride voltage-gated channel 1)
- GABRE (gamma-aminobutyric acid type A receptor subunit epsilon)
- CLIC4 (CLIC family member 4)
- GABRA5 (gamma-aminobutyric acid type A receptor subunit alpha5)
- CLCC1 (chloride channel CLIC like 1)
- MFSD8 (major facilitator superfamily domain containing 8)
- CLCN2 (chloride voltage-gated channel 2)
- GABRB2 (gamma-aminobutyric acid type A receptor subunit beta2)
- CLIC1 (CLIC family member 1)
